CD83 (Homo sapiens): relations recorded in curated interaction databases

CD83 interacts with ABCD4 (BioGRID) [PMID 33961781]; ACVR2A (BioGRID) [PMID 33961781]; ATAD3B (BioGRID) [PMID 33961781]; ATP13A1 (BioGRID) [PMID 33961781]; ATP1A3 (BioGRID) [PMID 33961781]; ATP2B2 (IntAct/BioGRID) [PMID 28514442, 33961781]; ATP7A (IntAct/BioGRID) [PMID 28514442, 33961781]; BMPR1A (IntAct/BioGRID) [PMID 28514442, 33961781]; BMPR2 (IntAct/BioGRID) [PMID 28514442, 33961781]; BTAF1 (IntAct/BioGRID) [PMID 28514442, 33961781]; CAND2 (BioGRID) [PMID 33961781]; CD320 (IntAct/BioGRID) [PMID 28514442, 33961781]; CERK (IntAct/BioGRID) [PMID 28514442, 33961781]; CERS5 (IntAct/BioGRID) [PMID 28514442]; CIP2A (IntAct/BioGRID) [PMID 28514442, 33961781]; DAB2IP (IntAct/BioGRID) [PMID 28514442, 33961781]; DDR1 (BioGRID) [PMID 33961781]; EIF4E (IntAct/BioGRID) [PMID 21988832]; FATE1 (IntAct/BioGRID) [PMID 32296183]; FGFR1 (BioGRID) [PMID 33961781]; FGFR2 (IntAct/BioGRID) [PMID 28514442]; FIRRM (IntAct/BioGRID) [PMID 28514442, 33961781]; GRK6 (IntAct/BioGRID) [PMID 28514442, 33961781]; HEATR3 (IntAct/BioGRID) [PMID 28514442]; HKDC1 (BioGRID) [PMID 33961781].
CD83 interacts with IFITM3 (BioGRID) [PMID 33961781]; JAK1 (BioGRID) [PMID 33961781]; LPCAT2 (BioGRID) [PMID 33961781]; MROH1 (BioGRID) [PMID 33961781]; MTOR (IntAct/BioGRID) [PMID 28514442, 33961781]; MYADM (IntAct/BioGRID) [PMID 28514442, 33961781]; NDFIP1 (IntAct/BioGRID) [PMID 28514442, 33961781]; NDST1 (IntAct/BioGRID) [PMID 28514442, 33961781]; PDS5A (IntAct/BioGRID) [PMID 28514442]; PI4KA (IntAct/BioGRID) [PMID 28514442, 33961781]; PIGA (IntAct/BioGRID) [PMID 28514442, 33961781]; PTPRD (IntAct/BioGRID) [PMID 28514442, 33961781]; PTPRF (BioGRID) [PMID 33961781]; RADIL (IntAct/BioGRID) [PMID 28514442, 33961781]; RHOBTB3 (IntAct/BioGRID) [PMID 28514442, 33961781]; RIGI (BioGRID) [PMID 32513696]; RNF128 (BioGRID) [PMID 19542455]; SLC20A1 (BioGRID) [PMID 33961781]; SLC30A1 (IntAct/BioGRID) [PMID 28514442, 33961781]; SLC30A5 (IntAct/BioGRID) [PMID 28514442, 33961781]; SLC39A11 (BioGRID) [PMID 33961781]; SLC7A2 (IntAct/BioGRID) [PMID 28514442, 33961781]; SPAG9 (BioGRID) [PMID 33961781]; STAG1 (IntAct/BioGRID) [PMID 28514442, 33961781]; STAG2 (IntAct/BioGRID) [PMID 28514442, 33961781].
CD83 interacts with STEAP3 (IntAct/BioGRID) [PMID 28514442, 33961781]; TBRG4 (IntAct/BioGRID) [PMID 28514442, 33961781]; THADA (IntAct/BioGRID) [PMID 28514442, 33961781]; TMEM192 (IntAct/BioGRID) [PMID 28514442, 33961781]; TNFRSF10B (BioGRID) [PMID 33961781]; TNPO2 (IntAct/BioGRID) [PMID 28514442, 33961781]; TSC2 (IntAct/BioGRID) [PMID 28514442, 33961781]; UGCG (IntAct/BioGRID) [PMID 28514442, 33961781]; USP32 (IntAct/BioGRID) [PMID 28514442, 33961781]; USP8 (IntAct/BioGRID) [PMID 28514442, 33961781]; VANGL1 (IntAct/BioGRID) [PMID 28514442, 33961781]; XPO6 (IntAct/BioGRID) [PMID 28514442, 33961781]; ZDHHC13 (IntAct/BioGRID) [PMID 28514442, 33961781].